Organism: Mus musculus
Source: TransmiR v3, ChIP-seq

Level 1: binding at a predicted promoter (88):
- mmu-mir-101a
- mmu-mir-101c
- mmu-mir-103-1
- mmu-mir-103-2
- mmu-mir-1191a
- mmu-mir-12180
- mmu-mir-12185
- mmu-mir-12191
- mmu-mir-12192
- mmu-mir-12193
- mmu-mir-12196
- mmu-mir-12202
- mmu-mir-12206
- mmu-mir-1271
- mmu-mir-132
- mmu-mir-138-2
- mmu-mir-139
- mmu-mir-142b
- mmu-mir-151
- mmu-mir-155
- mmu-mir-15a
- mmu-mir-16-1
- mmu-mir-17
- mmu-mir-1893
- mmu-mir-18a
- mmu-mir-1933
- mmu-mir-1945
- mmu-mir-1946b
- mmu-mir-1962
- mmu-mir-199a-2
- mmu-mir-19a
- mmu-mir-19b-1
- mmu-mir-20a
- mmu-mir-212
- mmu-mir-214
- mmu-mir-26b
- mmu-mir-2861
- mmu-mir-28a
- mmu-mir-3057
- mmu-mir-3081
- mmu-mir-3083b
- mmu-mir-3089
- mmu-mir-339
- mmu-mir-342
- mmu-mir-3473e
- mmu-mir-3572
- mmu-mir-3960
- mmu-mir-5103
- mmu-mir-5119
- mmu-mir-5131
- mmu-mir-5627
- mmu-mir-599
- mmu-mir-6236
- mmu-mir-6345
- mmu-mir-6361
- mmu-mir-6374
- mmu-mir-688
- mmu-mir-6902
- mmu-mir-6927
- mmu-mir-6943
- mmu-mir-695
- mmu-mir-6957
- mmu-mir-6974
- mmu-mir-7001
- mmu-mir-7012
- mmu-mir-7023
- mmu-mir-7031
- mmu-mir-7044
- mmu-mir-7048
- mmu-mir-7055
- mmu-mir-7059
- mmu-mir-7060
- mmu-mir-7063
- mmu-mir-7088
- mmu-mir-7216
- mmu-mir-7237
- mmu-mir-7653
- mmu-mir-7671
- mmu-mir-7673
- mmu-mir-7681
- mmu-mir-7687
- mmu-mir-8096
- mmu-mir-8097
- mmu-mir-8100
- mmu-mir-8115
- mmu-mir-8119
- mmu-mir-875
- mmu-mir-92a-1

Level 2: binding at a promoter supported by high-throughput data (117):
- mmu-mir-8098
- mmu-mir-7081
- mmu-mir-6979
- mmu-mir-6952
- mmu-mir-5123
- mmu-mir-6992
- mmu-mir-7065
- mmu-mir-1942
- mmu-mir-29b-1
- mmu-mir-7000
- mmu-mir-324
- mmu-mir-7052
- mmu-mir-6954
- mmu-mir-6907
- mmu-mir-7064
- mmu-mir-8106
- mmu-mir-7661
- mmu-mir-8102
- mmu-mir-1894
- mmu-mir-8094
- mmu-mir-148b
- mmu-mir-6975
- mmu-mir-6948
- mmu-mir-719
- mmu-mir-6920
- mmu-mir-6905
- mmu-mir-3094
- mmu-mir-7655
- mmu-mir-687
- mmu-mir-7036b
- mmu-mir-1938
- mmu-mir-29b-2
- mmu-mir-7008
- mmu-mir-5125
- mmu-mir-7675
- mmu-mir-3101
- mmu-mir-6371
- mmu-mir-7041
- mmu-mir-3084-1
- mmu-mir-21a
- mmu-mir-30d
- mmu-mir-1930
- mmu-mir-1198
- mmu-mir-8107
- mmu-mir-7028
- mmu-mir-6930
- mmu-mir-6934
- mmu-mir-5617
- mmu-mir-9769
- mmu-mir-6958
- mmu-mir-5623
- mmu-mir-7037
- mmu-mir-6904
- mmu-mir-7017
- mmu-let-7g
- mmu-mir-491
- mmu-mir-8112
- mmu-mir-1931
- mmu-mir-219b
- mmu-mir-301a
- mmu-mir-16-2
- mmu-mir-7090
- mmu-mir-1982
- mmu-mir-7068
- mmu-mir-877
- mmu-mir-6966
- mmu-mir-6418
- mmu-mir-6898
- mmu-mir-707
- mmu-mir-7054
- mmu-mir-6971
- mmu-mir-7683
- mmu-mir-6910
- mmu-mir-7020
- mmu-mir-6999
- mmu-mir-466q
- mmu-mir-7089
- mmu-mir-7038
- mmu-mir-7058
- mmu-mir-6391
- mmu-mir-7672
- mmu-mir-6913
- mmu-mir-5133
- mmu-mir-6967-1
- mmu-mir-6988
- mmu-mir-7042
- mmu-mir-7061
- mmu-mir-6994
- mmu-mir-6541
- mmu-mir-744
- mmu-mir-7669
- mmu-mir-7115
- mmu-mir-6967-2
- mmu-mir-7030
- mmu-mir-7024
- mmu-mir-3064
- mmu-mir-22
- mmu-mir-207
- mmu-mir-5122
- mmu-mir-3077
- mmu-mir-1948
- mmu-mir-32
- mmu-mir-15b
- mmu-mir-6970
- mmu-mir-697
- mmu-mir-29a
- mmu-mir-29c
- mmu-mir-5624
- mmu-mir-7026
- mmu-mir-6976
- mmu-mir-210
- mmu-mir-7082
- mmu-mir-7009
- mmu-mir-6951
- mmu-mir-92b
- mmu-mir-6987
- mmu-mir-5619

Transcription factor: Tbx21 (T-box 21)
